Organism: Schizosaccharomyces pombe
Source: PomBase single-locus phenotype annotations

Genes whose perturbation gives this phenotype (8):
- aut12 (autophagy associated protein Aut12): mon1delta (deletion, cell growth assay) PMID:34984977
- mrc1 (claspin): mrc1delta (deletion, cell viability assay) PMID:34984977
- ppr4 (translation regulator Ppr4): ppr4delta (deletion, cell growth assay) PMID:34984977
- pht1 (histone H2A.Z-like protein Pht1): pht1delta (deletion, cell viability assay) PMID:34984977
- shd1 (Sla1 family protein Shd1): shd1delta (deletion, cell growth assay) PMID:34984977
- kgd1 (alpha-ketoglutarate dehydrogenase): kgd1delta (deletion, cell growth assay) PMID:34984977
- clg1 (cyclin Clg1): clg1delta (deletion, cell growth assay) PMID:34984977
- exg1 (cell wall glucan 1,6-beta-glucosidase Exg1): exg1delta (deletion, cell growth assay) PMID:34984977

Phenotype: sensitive to phloxine B and hydrogen peroxide
A phenotype observed in the vegetative growth phase of the life cycle in which cells show increased sensitivity to a combination of phloxine B and hydrogen peroxide. Cells stop growing (and may die) at concentrations of phloxine B and hydrogen peroxide that allow wild type cells to grow.
Identifier: FYPO:0007930
Parent terms: is a increased sensitivity to chemical during vegetative growth
